GO term: stress-activated MAPK cascade
Species: Drosophila melanogaster
Database: Gene Ontology annotations
Description: A MAPK cascade that starts with the activation of a stress-activated MAP kinase cascade.
Identifier: GO:0051403
Synonyms: stress-activated MAPK signaling pathway; stress-activated MAPK signalling pathway; stress-activated MAPKKK cascade; stress-activated MAPKKK signaling pathway; stress-activated MAPKKK signalling pathway
Parent terms: is a MAPK cascade; is a stress-activated protein kinase signaling cascade
Aspect: biological process
Evidence codes: IDA direct assay

Genes annotated directly (1):
- Atf-2 (Activating transcription factor-2): involved in, IDA PMID:15788564
